Cnot7 (CCR4-NOT transcription complex, subunit 7)
Mus musculus, TFLink, small-scale evidence

Targets (1):
- Tob1 (transducer of ErbB-2.1): inferred by curator [TRRUST]; PMID 17451368, 29087512
